# TG(20:2n6/18:3(6Z,9Z,12Z)/20:5(5Z,8Z,11Z,14Z,17Z))

Organism: Homo sapiens
Source: Harmonizome dataset HMDB Metabolites of Enzymes
Set type: metabolite
Association: protein-metabolite associations by manual literature curation
Measurement: association by literature curation

Genes (34):
- APOA1 (apolipoprotein A1)
- APOA4 (apolipoprotein A4)
- APOA5 (apolipoprotein A5)
- APOB (apolipoprotein B)
- APOC3 (apolipoprotein C3)
- APOE (apolipoprotein E)
- CD36 (CD36 molecule (CD36 blood group))
- CEL (carboxyl ester lipase)
- CES1 (carboxylesterase 1)
- CETP (cholesteryl ester transfer protein)
- CPT1A (carnitine palmitoyltransferase 1A)
- CPT1B (carnitine palmitoyltransferase 1B)
- CPT2 (carnitine palmitoyltransferase 2)
- DGAT1 (diacylglycerol O-acyltransferase 1)
- DGAT2 (diacylglycerol O-acyltransferase 2)
- LIPA (lipase A, lysosomal acid type)
- LIPC (lipase C, hepatic type)
- LIPE (lipase E, hormone sensitive type)
- LIPF (lipase F, gastric type)
- LIPG (lipase G, endothelial type)
- LPL (lipoprotein lipase)
- MGLL (monoglyceride lipase)
- MOGAT1 (monoacylglycerol O-acyltransferase 1)
- MOGAT2 (monoacylglycerol O-acyltransferase 2)
- MOGAT3 (monoacylglycerol O-acyltransferase 3)
- MTTP (microsomal triglyceride transfer protein)
- P4HB (prolyl 4-hydroxylase subunit beta)
- PLB1 (phospholipase B1)
- PNLIP (pancreatic lipase)
- PNLIPRP1 (pancreatic lipase related protein 1)
- PNLIPRP2 (pancreatic lipase related protein 2 (gene/pseudogene))
- PNPLA3 (patatin like domain 3, 1-acylglycerol-3-phosphate O-acyltransferase)
- PNPLA4 (patatin like domain 4, phospholipase and triacylglycerol lipase)
- SLC27A1 (solute carrier family 27 member 1)

Link: http://www.hmdb.ca/metabolites/HMDB53481
